# GOMF_CELL_ADHESION_MOLECULE_BINDING

Organism: Homo sapiens
Source: MSigDB 2026.2.Hs, GO molecular function

cell adhesion molecule binding

Members (643):
PCDHGA4, FASN, TNC, EEF1D, CCN6, PCDH11Y, SEPTIN7, CDH2, IZUMO1, TBC1D10A, ITGAD, PTPRF, NLGN4X, PAK2, MAPRE1, CD47, PCDHB11, SCYL1, RPS26, PTPRO, NTNG1, NPNT, EGFL6, RTN4, CDH26,
NECTIN2, EEF1G, KIRREL3, PTPRT, MIP, GOLGA2, CDH4, PCDHB9, DDX3X, FBLN1, NLGN1, CD200, ADAM10, ADAM15, S100A11, ITGB5, EFHD2, ARFIP2, EPS15L1, COL3A1, VAPB, CCT8, HSP90AB1, ITGAX, ADAM17,
H3C4, YWHAE, LAMB2, EMB, CDH15, AHNAK, KIRREL1, PCDHB10, CNN3, TRPC4, ITGA1, CDC42EP1, ADD1, CRKL, DOCK9, ABI1, ANLN, MFGE8, ITGA11, RPL6, CDH13, CNTN2, CTNNAL1, NPHS1, FBN1,
CDH1, PARK7, CDH5, EMD, HSPG2, PPL, CAPZA1, NECTIN4, RPL24, PICALM, PLPP3, ICAM2, PRDX6, ESYT2, PRKCA, CNTN1, ADAM22, EXOC3, NRXN3, CDH19, KLC2, GIPC1, NDRG1, PCDH1, PTPRD,
NLGN2, CDH22, RPL29, PLCB3, PCMT1, ASAP1, ITGB6, PCDHGB2, TNXB, PCDHGA10, ADAM11, PCDHGA9, RARS1, LRRC4, EPCAM, TGFBI, CSNK1D, PCDHA9, CLINT1, LRRFIP1, ARHGEF16, CD9, PTPRZ1, RAN, TMIGD1,
KIF5B, SPTBN1, ACTN2, CTNNA2, DSC2, DBN1, NUMB, CD209, MYH9, PKP3, PCDH18, DHX29, TWF1, SND1, RAB11B, MRTFB, PCDHB1, EGFR, FAP, FERMT1, PCDHGA5, NOP56, EZR, STX5, ANGPTL3,
PCDHB14, EIF5, PPIA, LASP1, ERC1, TMPO, P4HB, PLEC, PTPRB, LGALS8, CXCL12, IGF1, YWHAZ, EHD1, SPTBN2, CKAP5, ITGA2, EIF2S3, FLNB, H3C3, CTTN, EPS8L1, PCDHGB7, CCS, KTN1,
ITGB3, CAPZB, PCDHGC3, SCRIB, DLG1, AFDN, PCDH9, PLAUR, PTPN6, TAGLN2, H3C6, PARVA, ANXA2, NRCAM, LAD1, ITGBL1, MRE11, DAB2IP, PCDHB12, SEMA7A, ADAM8, OLFM4, CPE, CDH8, PCDHGC5,
PCDHGA7, NLGN3, SELP, PTPN11, EIF4H, ITGA6, CTNNA1, ADAMTS13, PSMB6, PFKP, NIBAN2, ITGB2, NLGN4Y, CDH6, GOLGA3, EIF2A, PCBP1, S1PR2, PCDH12, ARGLU1, ITGA2B, CD2AP, COL4A3, PCDH7, JUP,
PCDHB15, ADAM9, CXADR, LILRB2, ICAM4, IGF2, ILK, ALDOA, SPP1, LAMB1, ZC3HAV1, PCDHB18P, STXBP6, ECM2, HSPA5, FMNL2, NINJ2, PCDHA11, H3C10, IGSF9, ITGB1BP2, JAM3, CDK5R1, FBLN5, KIRREL2,
PCDH19, CD46, PTPN2, SLC6A4, EDIL3, DAG1, CHMP4B, SEPTIN9, CLSTN2, ROBO3, YKT6, PALLD, LTBP4, SH3GL1, TLN2, PTN, PCDHA6, ARHGAP18, PCDHB13, PCDHGB1, FGG, TWF2, PTPN1, ENO1, VASN,
FCER2, BMPR2, CTNNB1, CCNB2, CDH24, COL16A1, ACVR1, EMILIN1, CALD1, ZC3H15, RDX, H3C7, CEMIP2, NECTIN3, PCDHB4, EVPL, ITGA5, MMP14, CX3CL1, TSPAN8, CCN2, ANXA7, SLC3A2, LRP12, TJP1,
CDH23, PCDHA10, NRXN2, TLN1, RPL14, TNN, ROBO4, FLNA, ACTN4, HMCN1, PCDHAC1, HSPA8, GPNMB, CORO1B, STK38, USO1, ADAMTS5, CDH18, EHD4, CC2D1A, SFRP2, ITGAV, ICAM3, LYPLA2, NOTCH3,
DBNL, LARP1, LRRC4B, PCDHA13, CDH16, VWF, EIF4G2, CDH7, VSIG10L2, CASR, PPME1, PCDHAC2, PCDHGB5, ARVCF, ITGB8, ADGRL1, JAM2, PCDHA2, VTN, ABCF3, PSEN1, DNAJB1, HCFC1, CNTN4, CNTN5,
CAST, THY1, PUF60, PCDHGB4, ATIC, RANBP1, PKM, CHMP2B, PCDH15, IDH1, PCDHGA8, BSG, CNTN6, RSL1D1, UNC45A, VCL, PCDHA5, DIAPH3, FERMT2, LDHA, PCDHGA3, HSPA1A, CD40LG, CNGA3, CAPG,
ANXA1, PROM1, PVR, CHMP5, PKN2, GIGYF2, SRC, SLK, CLDN9, KRT18, PCDHA3, PKP2, IL1B, RPSA, BAG3, CTNND1, CNN2, PCDHA1, CLSTN1, UBAP2, MPP7, MYO1B, OLA1, ANK3, RACK1,
PCDH8, PCDH17, PCDHGB3, FXYD5, P2RX4, EIF3E, PLXNB3, WASF2, HMGB1, CDH11, PCDHB2, HNRNPK, PAK6, MPRIP, ITGB1, PCDHGA2, PCDH11X, SHTN1, FERMT3, OBSCN, BAIAP2, BCAM, TENM2, POSTN, PFN1,
H3C2, NCK1, MARK2, COBLL1, DSG2, EPN2, GFAP, CDHR3, COMP, RPL15, NPTN, MSN, VAPA, PTPRH, PHLDB2, CTNNA3, DMD, SLC14A2, LRRC59, PLIN3, NECTIN1, KDR, TRIM29, SVEP1, PPP1CA,
ADAM2, VASP, TSPAN4, CLDN3, CD226, PCDHGA12, CDH17, CDH3, ITGB1BP1, PKP4, H3C1, CDH9, ITGA9, PDLIM5, COL5A1, ADAM23, CIP2A, LCP1, TJP3, IQGAP1, CCN3, TBC1D2, DMP1, BZW2, ITGA4,
CD1D, SEPTIN2, GPRC5A, STAT1, AHSA1, RAB10, EPS8L2, BZW1, PPP1R13L, SWAP70, CALR, EPS15, TXNDC9, GLDN, STK24, CDHR4, PCDHA7, SNX1, CCN1, PTPRJ, ISG15, CLSTN3, LAMA5, CD177, PCDHB16,
THBS4, PCDHA4, NINJ1, IBSP, PCDHB7, FSCN1, GAPVD1, LYN, SERBP1, PRDX1, CD81, ITGB7, SIRPA, ACTN3, SNX5, LIMA1, SNX2, S1PR3, NRG1, UTRN, FGF1, FGA, ESAM, LRRC4C, F11R,
NUDC, RANGAP1, CDH10, CGN, RUVBL1, IST1, ATXN2L, PTK2, DST, ADAMTS8, NF2, BAIAP2L1, SFN, NRXN1, PCDHB3, PCDHA8, CDHR1, CLIC1, ICAM1, CIB2, CDHR5, DSCAM, EEF2, TES, CDH12,
EMP2, PTPRM, H3C11, ITGAL, CCN5, CLDN6, PCDHGB6, ACTN1, ARHGAP1, PACSIN2, FGB, RAB1A, SNX9, PPFIBP1, RPS2, NEXN, ITGAM, RPL23A, FRMD5, ITGB4, TRIM25, DDX6, CTNND2, DSP, PCDHGA1,
H1-10, ADGRL3, NHERF2, TJP2, PCDHGC4, PI4KA, CDH20, FN1, JAML, SPTAN1, CD151, UBFD1, MADCAM1, MYPN, RPL7A, PCDHB6, PDXDC1, CLDN19, NFASC, SELL, PCDHA12, DSCAML1, MACF1, NISCH, CCN4,
FNBP1L, ITGA10, CNOT12, CBL, PDLIM1, MMP24, PAK4, SYK, SH3GLB1, DCHS1, SH3GLB2, FGF2, GFRA1, PAICS, PKP1, PCDHB8, EPHA2, PCDHGA6, ICAM5, YWHAB, APP, PCDHB5, NTNG2, S100P, HDLBP,
H3C8, MB21D2, PCDHGA11, GCN1, CDHR2, PCDH20, VCAM1, RPL34, MICALL1, PCDH10, USP8, TMOD3, GLOD4, ESM1, RPSA2, THBS1, H3C12, VSIG10

Exact source: GO:0050839
